Phenotype: semicircular canal formation
Species: Danio rerio
Database: ZFIN single-gene phenotypes, by affected structure or process
Description: The developmental process pertaining to the initial formation of the semicircular canal from the otic vesicle. This process begins with the regionalization of the vesicle that specifies the area where the vesicles will form and continues through the process of fusion which forms the initial tubes.
Identifier: GO:0060876
Parent terms: is a tube formation; part of semicircular canal morphogenesis
Child terms with annotated genes: semicircular canal fusion (5)
Aspect: biological process

Genes whose perturbation gives this phenotype (5):
- cog4 (component of oligomeric golgi complex 4): (delayed) cog4<b1312/b1312> ZDB-PUB-181006-2
- grhl2b (grainyhead like transcription factor 2b): (delayed) grhl2b<tsu086Gt/tsu086Gt> (AB) ZDB-PUB-110603-18
- mafba (MAF bZIP transcription factor Ba): (process quality) mafba<b337/b337> (AB) ZDB-PUB-980120-2
- psmb1 (proteasome 20S subunit beta 1): (disrupted) psmb1<hi2939Tg/hi2939Tg>; zf393Tg ZDB-PUB-240823-2
- ptena (phosphatase and tensin homolog A): (disrupted) WT + MO1-ptena ZDB-PUB-050930-12

Further genes annotated to more specific terms (5):
- adgrg6 (adhesion G protein-coupled receptor G6)
- ext2 (exostosin glycosyltransferase 2)
- psmc3 (proteasome 26S subunit, ATPase 3)
- rbm24a (RNA binding motif protein 24a)
- sox10 (SRY-box transcription factor 10)
